Organism: Homo sapiens
Source: DisGeNET, all sources
Class: Neoplastic Process

Score 0.3 or more (12):
IKZF1 GATA3 TCF3 RUNX1 ETV6 PAX5 CCN2 STAT3 MGA ATF7IP CRLF2 DUX4

Score 0.1 to 0.3 (9):
- CDKN2A (cyclin dependent kinase inhibitor 2A)
- CD19 (CD19 molecule)
- ELK3 (ETS transcription factor ELK3)
- MME (membrane metalloendopeptidase)
- PBX1 (PBX homeobox 1)
- PIP4K2A (phosphatidylinositol-5-phosphate 4-kinase type 2 alpha)
- LHPP (phospholysine phosphohistidine inorganic pyrophosphate phosphatase)
- ARID5B (AT-rich interaction domain 5B)
- CCDC26 (CCDC26 long non-coding RNA)

Score below 0.1, mostly text-mined (124):
- ABL1 (ABL proto-oncogene 1, non-receptor tyrosine kinase)
- BCR (BCR activator of RhoGEF and GTPase)
- BCL2 (BCL2 apoptosis regulator)
- CD22 (CD22 molecule)
- NR3C1 (nuclear receptor subfamily 3 group C member 1)
- TRBV20OR9-2 (T cell receptor beta variable 20/OR9-2 (non-functional))
- HCFC1R1 (host cell factor C1 regulator 1)
- PBXIP1 (PBX homeobox interacting protein 1)
- AKT1 (AKT serine/threonine kinase 1)
- CD6 (CD6 molecule)
- CD33 (CD33 molecule)
- CDKN2B (cyclin dependent kinase inhibitor 2B)
- IL7 (interleukin 7)
- INSR (insulin receptor)
- KMT2A (lysine methyltransferase 2A)
- MYC (MYC proto-oncogene, bHLH transcription factor)
- PBX3 (PBX homeobox 3)
- PIK3CD (phosphatidylinositol-4,5-bisphosphate 3-kinase catalytic subunit delta)
- PKNOX1 (PBX/knotted 1 homeobox 1)
- CDR3 (Cerebellar degeneration-related autoantigen-3)
- SMUG1 (single-strand-selective monofunctional uracil-DNA glycosylase 1)
- BLNK (B cell linker)
- SALL4 (spalt like transcription factor 4)
- LINC02605 (long independently transcribed non-coding RNA 2605)
- ANPEP (alanyl aminopeptidase, membrane)
- OPN1SW (opsin 1, short wave sensitive)
- BTK (Bruton tyrosine kinase)
- CAPG (capping actin protein, gelsolin like)
- CD47 (CD47 molecule)
- CD79A (CD79a molecule)
- CD79B (CD79b molecule)
- CDK2 (cyclin dependent kinase 2)
- CDKN1B (cyclin dependent kinase inhibitor 1B)
- CSF1R (colony stimulating factor 1 receptor)
- DNMT3A (DNA methyltransferase 3 alpha)
- DNTT (DNA nucleotidylexotransferase)
- ENG (endoglin)
- EPHA3 (EPH receptor A3)
- EPS15 (epidermal growth factor receptor pathway substrate 15)
- ETV5 (ETS variant transcription factor 5)
- EVPL (envoplakin)
- FAT1 (FAT atypical cadherin 1)
- FLT3 (fms related receptor tyrosine kinase 3)
- FUT4 (fucosyltransferase 4)
- HIF1A (hypoxia inducible factor 1 subunit alpha)
- HLF (HLF transcription factor, PAR bZIP family member)
- HOXB@ (homeobox B cluster)
- HOXB1 (homeobox B1)
- HOXB2 (homeobox B2)
- HOXB3 (homeobox B3)
- HOXB4 (homeobox B4)
- HOXB5 (homeobox B5)
- HOXB6 (homeobox B6)
- HOXB7 (homeobox B7)
- HOXB8 (homeobox B8)
- HOXB9 (homeobox B9)
- IL1A (interleukin 1 alpha)
- IL1B (interleukin 1 beta)
- IL4 (interleukin 4)
- IL15 (interleukin 15)
- AFF3 (ALF transcription elongation factor 3)
- LTA4H (leukotriene A4 hydrolase)
- LYL1 (LYL1 basic helix-loop-helix family member)
- AFF1 (ALF transcription elongation factor 1)
- MPO (myeloperoxidase)
- NUCLEOLIN (nucleolin multifunctional protein)
- ROR1 (ROR family WNT receptor 1)
- PRKN (parkin RBR E3 ubiquitin protein ligase)
- PCM1 (pericentriolar material 1)
- PIK3CA (phosphatidylinositol-4,5-bisphosphate 3-kinase catalytic subunit alpha)
- PIK3CB (phosphatidylinositol-4,5-bisphosphate 3-kinase catalytic subunit beta)
- PIK3CG (phosphatidylinositol-4,5-bisphosphate 3-kinase catalytic subunit gamma)
- PLA2G4A (phospholipase A2 group IVA)
- POU2F2 (POU class 2 homeobox 2)
- PTEN (phosphatase and tensin homolog)
- SELE (selectin E)
- SLC22A2 (solute carrier family 22 member 2)
- SRC (SRC proto-oncogene, non-receptor tyrosine kinase)
- TAC1 (tachykinin precursor 1)
- TACR1 (tachykinin receptor 1)
- TRA (T cell receptor alpha locus)
- TRG (T cell receptor gamma locus)
- TRGC1 (T cell receptor gamma constant 1)
- THY1 (Thy-1 cell surface antigen)
- TP53 (tumor protein p53)
- TP73 (tumor protein p73)
- TPBG (trophoblast glycoprotein)
- TPD52 (tumor protein D52)
- ZAP70 (zeta chain of T cell receptor associated protein kinase 70)
- PAX8 (paired box 8)
- TAF15 (TATA-box binding protein associated factor 15)
- KMO (kynurenine 3-monooxygenase)
- BECN1 (beclin 1)
- NRP1 (neuropilin 1)
- COX7A2L (cytochrome c oxidase subunit 7A2 like)
- KLF4 (KLF transcription factor 4)
- GSTO1 (glutathione S-transferase omega 1)
- PDLIM5 (PDZ and LIM domain 5)
- MAPRE2 (microtubule associated protein RP/EB family member 2)
- MAPRE1 (microtubule associated protein RP/EB family member 1)
- AFF4 (ALF transcription elongation factor 4)
- UHRF1 (ubiquitin like with PHD and ring finger domains 1)
- LEF1 (lymphoid enhancer binding factor 1)
- WNT16 (Wnt family member 16)
- RTEL1 (regulator of telomere elongation helicase 1)
- FBLIM1 (filamin binding LIM protein 1)
- FMN2 (formin 2)
- ANKS1B (ankyrin repeat and sterile alpha motif domain containing 1B)
- GOPC (golgi associated PDZ and coiled-coil motif containing)
- DCLRE1C (DNA cross-link repair 1C)
- MUL1 (mitochondrial E3 ubiquitin protein ligase 1)
- ARHGAP24 (Rho GTPase activating protein 24)
- PHF6 (PHD finger protein 6)
- RCSD1 (RCSD domain containing 1)
- TP53INP1 (tumor protein p53 inducible nuclear protein 1)
- GSTO2 (glutathione S-transferase omega 2)
- CBLL2 (Cbl proto-oncogene like 2)
- RASSF6 (Ras association domain family member 6)
- ZNF384 (zinc finger protein 384)
- MIR152 (microRNA 152)
- MIR203A (microRNA 203a)
- TARP (TCR gamma alternate reading frame protein)
- RASSF10 (Ras association domain family member 10)
- ALL1 (Leukemia, acute lymphocytic, susceptibility to, 1)

Disease: Precursor B-Cell Lymphoblastic Leukemia-Lymphoma
UMLS: C0023485
